Organism: Homo sapiens
Source: miEAA, NPInter mature

microRNAs (5):
- hsa-miR-182-3p
- hsa-miR-96-5p
- hsa-miR-1298-5p
- hsa-miR-1271-3p
- hsa-miR-212-5p

microRNA set: RP11-8L18.3
